# scleral disease

Organism: Homo sapiens
Source: Harmonizome dataset DISEASES Text-mining Gene-Disease Association Evidence Scores
Set type: disease
Association: gene-disease associations from automated text-mining of biomedical literature
Measurement: association by text-mining

Genes (68):
- PRTN3 (proteinase 3)
- SRCIN1 (SRC kinase signaling inhibitor 1)
- TNFRSF1B (TNF receptor superfamily member 1B)
- UROS (uroporphyrinogen III synthase)
- LCAT (lecithin-cholesterol acyltransferase)
- SPINK5 (serine peptidase inhibitor Kazal type 5)
- TNF (tumor necrosis factor)
- LDLR (low density lipoprotein receptor)
- MIR98 (microRNA 98)
- DR1 (down-regulator of transcription 1)
- MIRLET7E (microRNA let-7e)
- MS4A1 (membrane spanning 4-domains A1)
- MFF (mitochondrial fission factor)
- APOA2 (apolipoprotein A2)
- COG2 (component of oligomeric golgi complex 2)
- KLHL17 (kelch like family member 17)
- SAG (S-antigen visual arrestin)
- FBXO7 (F-box protein 7)
- MIR107 (microRNA 107)
- CRYBB1 (crystallin beta B1)
- RBP3 (retinol binding protein 3)
- LPA (lipoprotein(a))
- MIR214 (microRNA 214)
- MIRLET7C (microRNA let-7c)
- SIX2 (SIX homeobox 2)
- APOB (apolipoprotein B)
- MRAP (melanocortin 2 receptor accessory protein)
- CD79A (CD79a molecule)
- PCSK9 (proprotein convertase subtilisin/kexin type 9)
- MPO (myeloperoxidase)
- CD4 (CD4 molecule)
- NHS (NHS actin remodeling regulator)
- OR10R2 (olfactory receptor family 10 subfamily R member 2)
- CEACAM8 (CEA cell adhesion molecule 8)
- SOCS1 (suppressor of cytokine signaling 1)
- ALB (albumin)
- IL2RA (interleukin 2 receptor subunit alpha)
- APOA1 (apolipoprotein A1)
- MMP1 (matrix metallopeptidase 1)
- DEK (DEK proto-oncogene)
- TIMP1 (TIMP metallopeptidase inhibitor 1)
- MLLT1 (MLLT1 super elongation complex subunit)
- TCHH (trichohyalin)
- IHH (Indian hedgehog signaling molecule)
- MMP3 (matrix metallopeptidase 3)
- HLA-C (major histocompatibility complex, class I, C)
- IL1RN (interleukin 1 receptor antagonist)
- BGN (biglycan)
- WDFY2 (WD repeat and FYVE domain containing 2)
- TPMT (thiopurine S-methyltransferase)
- NR0B1 (nuclear receptor subfamily 0 group B member 1)
- CTSG (cathepsin G)
- GLS2 (glutaminase 2)
- PPT1 (palmitoyl-protein thioesterase 1)
- TRAC (T cell receptor alpha constant)
- PAX2 (paired box 2)
- LCK (LCK proto-oncogene, Src family tyrosine kinase)
- MUC5B (mucin 5B, oligomeric mucus/gel-forming)
- ITGA2 (integrin subunit alpha 2)
- CETP (cholesteryl ester transfer protein)
- PRRC2A (proline rich coiled-coil 2A)
- CD5 (CD5 molecule)
- APOE (apolipoprotein E)
- NCAM1 (neural cell adhesion molecule 1)
- CCL20 (C-C motif chemokine ligand 20)
- IL1A (interleukin 1 alpha)
- MMP9 (matrix metallopeptidase 9)
- TTR (transthyretin)
